# regulation of translation at postsynapse

Organism: Macaca mulatta
Source: Gene Ontology annotations
Aspect: biological process
Evidence codes: IBA biological aspect of ancestor

Any process that regulates translation occurring at the postsynapse.

Genes annotated directly (1):
- EEF2K (eukaryotic elongation factor 2 kinase): involved in, IBA

Further genes annotated to more specific terms (1):
- EIF4E (eukaryotic translation initiation factor 4E)

Identifier: GO:0140245
Parent terms: is a regulation of translation at synapse
Child terms with annotated genes: regulation of translation at postsynapse, modulating synaptic transmission (1)
